# NKX3-1 (NK3 homeobox 1)

Organism: Homo sapiens
Source: ChEA3 tissue library, ovary
Content: genes co-expressed with the factor in samples of this tissue

Co-expressed genes (300):
EDN1, C6orf62, PLAUR, DUSP14, PARD6B, PMAIP1, NUDT19, CCL20, IL17C, ZBTB43, NOP16, IL1RN, PSME2P2, COQ10B, ZNF165, LY6G6C, S1PR2, CD69, PSME2, RPP21, MAP3K8, NRBF2, USP2, EFNA1, H3-3B,
BIRC3, C10orf95, ING3, RP11-500M8.7, CNOT9, MTPAP, RBX1, MED27, RAP2B, TRIM16, TPI1, TMEM208, KLF10, NGDN, PBDC1, OSER1, SDC4, IFITM1, PRPF38A, DCP1A, EIF1, SKP1, B3GNT7, HLA-DRB2, COA3,
BCL10, PSMB5, EFNA5, BLOC1S3, MRPL36, PPIAP2, RP11-16E23.4, RNASEH1, SLC25A5P1, NDUFA6, OSCP1, WTAP, RTCB, OCIAD2, RPP40, SLC31A2, LSM12, RBM8A, HSPE1-MOB4, SELENOK, NDUFB2, CWC25, NDUFV2P1, HARBI1, MRPL22,
CYSTM1, RND3, DGUOK, LCMT1, IFI27, APOOL, PTS, POMP, SRP14, TMEM179B, RP11-234B24.6, CXorf58, ARL14, APOBEC3A, DDX47, DUSP10, MAPK1IP1L, IQCK, GNL2, RPL7P51, MRPS17, DAPP1, CTSV, POLR1C, GEM,
UTP11, RPL7P55, TMEM242, MPZL3, DAXX, EEF1E1, ABT1, HMGN2P4, AK6, ELOBP1, TECRP1, LAMTOR2, DAD1, GRPEL1, NOP10, RP11-217O12.1, ATP6V1G1, SERPINB8, FXYD4, HCST, NAA20, PDCL3, DYNLT1, TPRKB, LAPTM4A,
RPL7P19, C16orf46, SRP19, RPL7P8, CD58, ZSCAN12P1, DNAJA1, RP11-270C12.3, PIN4, POLR1F, DEDD, TMEM14A, TIMM17A, RBM4, COX6C, NDUFAF4, NDUFC1, LSM6, TFAP2C, PDRG1, UBE2B, SPCS2, OGFOD1, RP11-159J3.1, RP11-288G3.3,
CREB3, DAMA-236L13.20, SLC25A5, PAK1IP1, NOP58, RPL7P13, CXCL3, RP11-1035H13.3, FAM76A, PLAAT2, SYNJ2BP-COX16, EIF1B, C1GALT1C1, PDZD11, COMMD3, XXBAC-BPG248L24.12, DPAGT1, SLC25A5P8, TECR, BROX, NPM1P34, RP11-288G3.4, PIP4K2A, HNRNPH2, CAPZA1,
SLC25A5P2, H3-5, RP11-274E7.2, SERPINB5, CDC26, IFIT3, MAK, SBDSP1, MRPL50, SAT1, PSENEN, CDR2L, RP1-72A23.3, EIF2B3, OVOL1, RP11-333A23.1, LRTM1, CCND3P1, NEDD8, B2M, RP11-201K10.3, CCL7, RP11-64K7.1, CMC4, BCAP31,
UBE2L3, TOB1, DERL2, SLIRP, RP3-382I10.7, NME5, RP11-544M22.13, UBE2V1, RPL7P61, MRPS18C, RPL35P4, RWDD2B, SDCBP, UQCR10, CXCL10, CTTN, VCF2, RPL7P33, RAMAC, ALDOAP2, PSMB6, SMDT1, GABARAPL2, PSMB2, FTLP17,
EMC3, ST3GAL1, UBE2D4, C1orf56, TMEM265, CGRRF1, RPL7P20, CD83, TMSB4XP4, RP11-396M11.1, NANP, SNU13, DCUN1D3, MED10, ZFAND2A, RP3-455J7.3, HNRNPA1P38, FKBPL, MOSPD1, PFDN1, RPL13AP7, KCNK1, RPL3P11, ABRACL, AGR3,
C11orf52, SS18L2, ELOB, RP4-781L3.1, TZMP1, MICOS10, ZNF474, SLC39A11, METTL1, RP11-49K24.6, TRAF6, MGST2, TIMM8A, HIGD1A, TMEM60, ATP6V1D, CXCL8, TNFAIP6, LDHAP4, TM4SF1, ARID5B, UCHL3, RPL8P2, RUBCN, ZNF706,
MRPL32, GAPDHP66, RP11-288E14.2, ATP6V1F, TMEM11, CTC-260F20.3, C1D, BIK, LGALS17A, GAPDHP25, TCTN3, ROMO1, ADIRF, SLC25A5P4, RP11-762I7.5, ALDOAP1, CHCHD4, CARD16, FMC1, GEMIN7, ACVR2A, TPPP3, FRG1, YPEL5, RPL3P2
